SYK (spleen associated tyrosine kinase)
Homo sapiens, KEA3, PhosD.All library

Content: substrates predicted by PhosD

Predicted substrates (976):
ELAVL1 STAP1 TRAIP CISH SYK GATA3 RUVBL1 PIAS4 HES1 PML ZNF24 LRRK2 TBL1XR1 KIF1A TEC TP53BP2 LIG3 NOMO2 ARHGEF7 BIN1 WWOX RPA3 PIK3CG GRB7 RUNX1
PLXNB1 SORBS3 THY1 PTPN14 SORL1 BCL11A RARA CSNK1G1 BCL11B GAB2 ZBTB1 NFKB2 MAPK10 KHDRBS1 AURKA HCFC2 SAFB ATAD3B SHANK2 NUCLEOLIN PTPRJ SHANK3 ZHX1 PSMC1 POU1F1
IL4R PLD2 DUSP23 PA2G4 USF1 GHR JAK1 PTPRO PLEKHF2 MYLK DOK2 ITSN2 PRKCA RBM4 STAM TRIM32 RCN2 CSNK2A2 SMG1 CYTH2 NFKB1 CD79A ARHGAP17 CLCA1 TERF1
DCUN1D1 GRAP2 PLD1 MAPK8 SHB DOK3 ZMAT2 RIGI ARHGEF5 ATM PDGFRA SH2D4A RPA2 SPTBN1 CTTNBP2 PSMD4 SPI1 HUWE1 NCOA3 ABCC6 H1-1 IL6R ANKS1B KDR HNRNPR
SNX18 MAGI1 SF3A2 FGFR2 PAN3 MXD1 DAB2 HNRNPA2B1 FN1 RPS6KA1 PHF14 GATA1 LIFR PRKCZ SPG7 STAT4 SREBF1 RARG CSNK1A1 CD28 DUSP10 EPS8 RXRA TNKS DMAP1
AFAP1 PSMA4 ZNF197 SH2D2A FGD1 DAPP1 GSK3B EPAS1 PLK1 STAT3 MEIS1 NEDD4 FCGR2C NTRK1 CD244 BHLHE41 PTPRK FCGR3A ARAP1 SH3KBP1 SMARCA4 PDGFRB CDK7 PIAS3 MAP2K4
MAP2K2 HSF1 ID4 CDK4 PSMC4 SMAD4 ANKZF1 SNTA1 NR1I3 TRIM41 ERBB2 GTF2H1 RAD23A TIAM1 PIK3C3 PPP2R2C PCBP2 E2F4 NUFIP1 PAK1 WRAP73 TGIF1 AXL ANK1 ERBB3
ZNF382 SRC PPFIA4 CBLC CTCF PI4KA NCOR2 JAK3 CUL1 MAPK14 RPS11 ZNF384 NR0B2 RET PTPN1 PSMA7 PUF60 IGF1R RFC2 STAT6 ZNF335 RYR1 HECW2 CLOCK PATZ1
NCAM1 NR2C1 CDK1 PPARD ILK PIP4K2B NFKBIE ABL1 WT1 MAPKAPK2 BCAR1 PYGO2 BAG3 SRPK3 ITSN1 MATR3 PTPRB EPHB1 RPS6KB2 ARHGAP21 PRKD2 USP25 PTEN RACK1 IRS2
PRKCD ITGA2 EFS TEK FBXW8 FBXW11 IFNAR1 AR MYO1E IRAK1 SLA2 DUSP15 KMT2B CUL3 CTTN CAPN1 PIK3R2 CAMK2B PRKX L1CAM TRIM29 SREBF2 MAP3K4 LCP2 RPS6KA2
PRKG1 DDR2 ASB3 RELA LRIG1 HNRNPL SMAD6 RGS3 STAT5A KDM1A HIVEP3 RIN3 PSMA2 CHD7 IRS1 GRB2 RYR2 MXD4 CUL5 PJA2 SIRPB1 RBMY1F GAPVD1 VAV2 PDPK1
PIN1 SNTB1 FBXW7 SMAD3 ARHGAP8 ARHGAP32 HAND2 EGFR PAX3 STYX CSF2RB PRKACA MAP3K7 NR1H2 PRKD1 MNAT1 STAT5B H1-6 IGF2BP3 TCERG1 DNM1 FES ACVR1 PKN2 ZNF354A
RBBP6 CIRBP CD2 RHOT1 BAHD1 ADAP1 BLK ASB2 POU2F1 TRIM55 HLA-A PRKACB RIOK3 HNRNPK MYB DAB1 MAP3K11 ZFYVE9 MLXIPL FOXO1 TRIM21 CDKL2 BRAF UHRF2 BLNK
RNF11 CUL2 NPHP1 UNC119 PSMC5 WDR77 NR4A3 RCOR1 GRAP RBM48 SKAP2 TRIP10 OSTF1 EZH2 IQGAP1 CD4 IL1RAPL1 RBMX PSMA5 CALU H1-2 FOXP1 H1-3 SUZ12 ADNP
BSPRY UHRF1 BARD1 ARHGAP5 HNRNPH1 SF1 DAG1 VAV3 SPTAN1 TRAF6 WDR5 RCN1 RBM42 SMARCC1 E2F1 ZFR SRPK2 ZNF596 DDR1 TNS2 ARHGEF11 HNRNPC ARRB1 SQSTM1 PLXNB2
VCP MAP4K1 PRP4K ANKRD11 FLNC PSD3 SLC4A8 MTA1 ATAD3A S100A8 TBK1 ESR1 PAX5 NFAM1 NUAK1 LASP1 TP53 ITGB3 HIPK3 CORO1C RIPK2 NR3C2 TFE3 TNKS2 ITGB4
EIF3A SH2B2 CD33 DNMT3A MLXIP WASL FCGR2B ZNF133 PSMD11 CERT1 DBNL MYLK2 FGR CAPN3 PABPC1 PTK2B ZEB2 YY1 BCL3 RAF1 STAP2 RBM10 RNF146 PIK3R1 ENAH
KLF5 STUB1 EPHA2 PCBP3 FGFR3 FGFR1 MPL DGKD CD22 PRKAR1B SFPQ ESYT1 DLG1 MST1R ING3 ARHGEF1 RASA1 POT1 ETS1 RUNX2 MET TRPV4 RNF111 SNX9 BCR
PSMA1 APPL1 PSMC6 MAP2K6 KIT U2AF2 HCK G3BP1 SH2D3C ARID5A CD8A HRNR RALY YBX1 TRAF2 MYOD1 RBX1 ELP2 MAP3K5 ZFP57 SYNCRIP KIR2DL3 SH3GLB1 LATS1 EHMT2
PTPN6 PCBP1 S100A7 MATK CIB1 MAP3K3 PECAM1 ZAP70 ERBB4 CASK FCRL3 LMO4 RGS7 FLNB ABCC4 CFTR ZNF408 ITGB5 ICAM1 ASAP2 KMT2D DNMT1 PXN KHDRBS3 POU5F1
PSMC3IP CPSF6 SHC1 SMAD2 SMARCA2 ZNF140 ITK LYN MYO7A TNK2 VPS4A THRA VDR RBM8A NTRK3 DLG2 NUMB GLI3 INPP5D RNF2 MAPK12 ZNF350 RFC5 TDP2 GATA2
IKBKE RBBP5 SRPK1 RBFOX2 ANKRD28 CENPB CDK2 TOPORS ZBTB16 PAN2 RBBP4 NEK6 FLT1 DLG4 HLA-B REL NCOA1 FER POLR2H SMARCAD1 PRKDC CRKL MAPK3 PIK3CB GULP1
RYR3 RYK RIPK3 NR3C1 DCC SPEN NTPCR TERF2IP RAD51D HIC1 CCAR1 FLNA SGK1 EPHA8 RABGAP1 BRCA1 CORO1B ZNF212 EWSR1 LNX2 NTRK2 CD79B BMI1 FLT4 SH3GL2
MYBPC3 SOCS7 TGFB1I1 IGSF8 TRIM63 SBK1 RFX3 HDAC6 PDLIM7 TNIK DLX3 VCAM1 ZNF224 H1-4 DDB1 LMO7 FCGR2A SH3BP2 FARSA CAPN11 PIR PSTPIP2 SORBS1 MAPK15 TYK2
ZDHHC17 MLX PPARG BMX ARRB2 ZNF423 CSF1R TXK DOK1 HNRNPA1 GNB1 PIP4K2C HNRNPDL PTBP1 ARIH2 FHL1 LIG4 AIRE AKAP1 RBM7 HLCS PTPRM PTPN11 NSD2 APBB1
CMTR1 EPB41 AGAP2 AFG3L2 PAAF1 IL2RB PRAM1 NCK1 PRKAR2A PSMD6 BRD8 ZNF331 RNF5 EZR CSNK2A1 IL2RG RBM39 KDM4B NLK HNRNPH3 DPF2 FHL3 PPP4R3B DLG3 PRMT2
HIF1A IKZF2 RAD23B LTK MAPK7 CSK NOTCH3 RGS12 MCAM JAM2 MYC KMT2A DIDO1 ABI1 JAK2 CHD4 ARID2 FHL2 WDR17 LRRK1 RBBP7 TRAF5 PGR APPL2 PRKAA1
PIP5K1C DGKZ PHF20L1 RALBP1 BTK TARDBP NEDD9 CSNK1G2 SNX17 ABL2 CD19 TNK1 WAS PTPRF HAVCR2 ZBTB25 NSD1 MNT RELB SIX3 UBQLN2 ZNF3 PTK2 DUSP3 PIK3C2B
CDKN2A BMPR2 ZFPM2 NR2F6 INSR IL3RA SMAD5 PLCB1 AJUBA LCK ECT2 HNRNPA0 FYN PDCD6 NR1I2 KHDRBS2 AKT1 SRSF11 TAP1 IBTK SMAD7 SOCS2 SLAMF1 MAPKAPK5 NMI
GRK2 SRSF3 ZNF74 CDC5L TRIM33 CD3E VAV1 PLEKHA6 PLCG1 GNB2 PSMC2 MAP3K1 FCGR1A PPP1R12A TRAF3 DYRK1B SLC4A1AP MAPK8IP1 DVL2 HAND1 EP400 UBASH3B TES NR2F2 PTPN22
MCM7 MAPK6 ATF2 TRPM7 TGM2 SH3PXD2A TJP1 EIF2S1 ATR NCK2 S100A9 PIK3AP1 RBM41 PIK3CA TTN PPARA MARCHF2 CD2AP EP300 TTC3 FNBP1 PRPF40A FYB1 NR2E3 PPP2R2B
ITGB1 ASAP1 ZNF10 NR2C2 TEP1 REPS1 ABCC5 E2F3 IL6ST NR1H3 EED QKI IRF7 STAT1 GSK3A TRIM28 SREK1 CEACAM1 RAG1 GIT1 RPA1 DEF6 ARID4B UBASH3A ITGB6
KMT2C SHANK1 GPS1 TAF3 E2F2 PIP4K2A IKBKB SKAP1 SMURF2 CREBBP PRMT3 RARB NR4A2 FGFR4 ITGB2 UBQLN4 CUL4B NCOA2 ZNF626 DCLK1 ITCH ACTN2 WBP4 CUL4A TP63
CHUK CBLB IL7R BTRC NR4A1 NEBL SNRPA NR1H4 INPPL1 MAP2K1 PSMD10 ACVR1B CDK9 MAPK1 IRF1 PPARGC1A MELK RPS3 SLC4A1 CHD3 NOTCH1 SMAD1 ARRDC1 WDR82 TRPV1
FUS SNX27 NCOR1 SLC4A7 ETS2 SPTA1 TRPC3 PRKCB CD48 RNF185 PTPRG FLI1 SETD1A BCAR3 NFATC1 ZNF2 CRK GAB1 WNK1 IRF8 TNS4 WDCP ZNF274 ROBO4 RNF8
AMFR PKN1 PRKCQ KLF2 POU2F2 RPS6KA6 SH2D1A VASP EPHB2 RPH3AL ANKRD1 EEF2K ZNF827 IKZF4 PRKAA2 LPXN DNMT3B ZNF638 HCLS1 ZNF496 CXXC1 CBLL1 RFC4 N4BP2 CEP170
SH2B3 PTPRZ1 TRIM24 ZNF689 ESR2 SOCS1 CIAO1 NR2F1 SORBS2 ZNF420 STAM2 PTPN12 SLA MCRS1 TRAF4 ATP5F1B MAP4K3 NPAS2 FLT3 PPP2R2A PACSIN3 MAP3K14 CBL NFKBIA HCFC1
SP1 COPS2 SETD1B ALK YES1 NFAT5 ACTN1 COP1 PRKCE TRIP6 PSMC3 TLN1 PRKAR1A SMURF1 RUVBL2 DNM2 FRS2 EPOR RANBP1 THRB ARHGEF2 PAK2 ARRDC2 RPS6KC1 IGF2BP1
WDR81 NFKBIB BMAL1 DYRK1A UBE3A PLCG2 SH3GL3 CAMK2A PSMA3 TAL1 PTPN4 RPS6KB1 H1-5 SOS1 TRIP12 TRIM8 MTA2 MTOR ARID3A PIP5KL1 CHEK2 BRD7 ACTN4 HNRNPD IKZF3
SOS2
